# ZKSCAN7 (zinc finger with KRAB and SCAN domains 7)

Organism: Homo sapiens
Source: ChEA3 tissue library, heart
Content: genes co-expressed with the factor in samples of this tissue

Co-expressed genes (300):
ZNF154, LRRC37BP1, PARG, NBPF1, IFT70B, ZNF718, PRR4, ZNF518A, ALG10, KIF27, CLUHP3, ZNF322, ZC3H12B, IFT38, WDR89, CSNK1G1, CTD-2116N17.1, CASP8AP2, JRK, IQCH, SUZ12P1, AC010980.2, PARGP1, TRIM17, IFT70A,
PRIM2, NFATC3, RBM4B, MRPS31P5, BRI3BP, TLCD4-RWDD3, C1QTNF3-AMACR, PDPK2P, DCP1A, LRRC74BNL, RP1-283E3.4, ZNF550, EIF4ENIF1, KLRA1P, USP3, ZNF337, OBI1, DET1, SENP8, ZC3H10, HSPA14, POLR1HASP, RP11-345P4.6, RP11-815J4.6, BMS1P4,
ANKEF1, CCDC148, STRIP1, RP1-274L7.4, RAB40A, SLC30A5, SYT16, SAXO2, ZFAT, MTERF1, SLC35F4, SLC71A3P, ST7, AC092835.2, CIBAR1, DGCR5, ERCC8, EXO5, BPHL, DNAAF4, IQANK1, ENPP7P1, HLA-L, TCTN2, BMS1P2,
TAC4, ZNF512, MRPS31P4, TBC1D26, NKAPP1, KDM4D, FAM231D, ZNF816, RP11-1277A3.2, TPTE2P2, RCAN3, GFOD3P, INSL6, AGAP4, BAGE2, BMS1P17, VDAC1P8, SHISAL2A, TAOK1, CERS6, AC002429.5, ATP13A4, FAM135B, RIOX1, CC2D2B,
RP11-113D6.10, MYB, CDC14A, CHMP1B2P, HMGN2P46, SCAMP1, NBPF3, ZNRF2P2, XX-CR54.1, TPTE2P6, RHEX, SNX18P3, CCDC150P1, CCDC200, RP11-507M3.1, ZCCHC18, BEST4, KCNJ13, RCL1, SUGT1, ZNF19, AC006116.20, RP11-177B4.1, LINC00680, ALG1L2,
FUT4, UBXN8, RP11-27I1.4, HAPSTR1, GUSBP2, ZNF433, LASP1NB, TIRAP, KDM8, SUGT1P3, GUSBP1, RP11-646I6.3, FXYD2, STPG4, RP11-795F19.5, KRTAP5-11, ATP6AP1L, SDHAP1, PDXDC1, RP11-834C11.7, PAX9, YTHDF3, OR2C3, UBE2Q2P2, FAM86B1,
PDPR, ZNF778, OAZ3, RP11-453E17.3, FAM187A, CFAP47, PDPK1, ZNF137P, HAUS5, MLEC, CTD-2331H12.8, RPSAP41, ANOS2P, RBFA, HSD3BP5, SMURF2P1, PTPRVP, FLVCR2, RP11-497H16.7, AC025335.1, FAM91A1, RP11-295P9.13, RP11-553K23.2, VPS11, RP11-303G3.6,
GNRHR, ATP6V0D2, RP11-89K11.1, GHRL, ACMSD, AF011889.5, ACKR5, FAM86EP, KHDRBS2, ATP2C2, RP11-206L10.8, NT5C1B, DNAAF19, RPL23AP53, SLC12A5, NBPF12, RP11-551L14.8, TAS2R12P, Z97634.3, SMAD1, GUCY2C, RPL23AP2, KIF28P, AC213203.1, ANKRD20A5P,
RP11-848P1.9, SLC25A51, ULK4P3, BMS1P7, FAM186A, ARMH1, ZNF883, SPINK7, GTF2IP7, GPR61, ZNF57, RP11-307N16.6, NOL10, RP11-353N4.5, RP11-495P10.10, RP11-611O2.3, CROCCP2, ENO4, UGT2A3, ENPP7P4, SCN1A, CREB1, RP11-123K3.4, ZNF23, AMZ1,
NLRP11, RP11-77K12.5, CEP164P1, UBE2Q2P1, GLUD1P3, TRAF3IP3, RNF32, FABP7, SPINK13, SHQ1, RP11-248C1.3, ERLEC1P1, UGT2B7, GLUD1P2, C3orf80, SLX4, C20orf204, ACTG1P10, PPIEL, RP11-50E11.2, PGCKA1, MEI4, SMG1P6, OVOS2P, FER1L5,
SYNE4, PGA4, ERVK3-1, TRPM5, BMS1, SRP54-AS1, RPL23AP18, ARHGEF38, PIGBOS1, GTF2IP12, CTD-2666L21.1, KIZ, RP3-465N24.5, SETMAR, SPECC1L-ADORA2A, RSU1P3, TEX21P, CDR1, ANKRD18DP, PGBD4P3, ATP13A5, PPP1R2, SLC24A4, ALX3, AC009120.3,
MKRN3, TAT, SORD2P, ZBTB32, OR7E126P, KRT18P60, HAUS2, LINC00674, PRSS51, ROCK1, SEPTIN14P19, RP1, MED6, NR2E3, PDXDC2P, RP11-23J9.7, RBBP4P2, TTC36, RP13-33H18.1, DONSON, RP5-1173I20.1, FAM86HP, PLGLB2, RP11-467J12.4, AC004980.9
